Relations of Homo sapiens ATP6V1B1 in curated interaction databases, through Pathway Commons

ATP6V1B1 interacts with ABCC2 (BioGRID) [PMID 22939629]; ACTN4 (HPRD) [PMID 10915794]; APOA1 (IntAct) [PMID 33845483]; ARL8B (BioGRID) [PMID 21674799]; ATP5F1C (BioGRID) [PMID 22939629]; ATP6V0A1 (IntAct/BioGRID) [PMID 20541250, 21674799, 22939629, 26186194, 28514442, 33961781]; ATP6V0A2 (IntAct/BioGRID) [PMID 26186194, 28514442, 33961781]; ATP6V0A4 (BioGRID) [PMID 27127844]; ATP6V0C (BioGRID) [PMID 33961781]; ATP6V0D1 (BioGRID) [PMID 21674799, 26186194]; ATP6V0D2 (BioGRID) [PMID 26186194, 33961781]; ATP6V1A (IntAct/BioGRID) [PMID 21674799, 26186194, 28514442, 33961781]; ATP6V1B2 (IntAct/BioGRID) [PMID 21674799, 22939629, 26186194, 28514442, 33961781]; ATP6V1C1 (IntAct/BioGRID) [PMID 21674799, 26186194, 28514442, 33961781]; ATP6V1C2 (IntAct/BioGRID) [PMID 26186194, 28514442, 33961781]; ATP6V1D (IntAct/BioGRID) [PMID 21674799, 22939629, 26186194, 28514442, 33961781]; ATP6V1E1 (IntAct/BioGRID) [PMID 21674799, 22939629, 26186194, 28514442, 33961781]; ATP6V1E2 (IntAct/BioGRID) [PMID 26186194, 28514442, 33961781]; ATP6V1F (IntAct/BioGRID) [PMID 26186194, 28514442, 33961781]; ATP6V1G1 (IntAct/BioGRID) [PMID 21674799, 26186194, 28514442, 33961781]; ATP6V1G2 (IntAct/BioGRID) [PMID 26186194, 28514442, 33961781]; ATP6V1H (BioGRID) [PMID 21674799]; ATXN1 (IntAct) [PMID 32814053]; BAG6 (IntAct) [PMID 32814053]; BANF1 (BioGRID) [PMID 21674799].
ATP6V1B1 interacts with CCT2 (IntAct/BioGRID) [PMID 26186194, 28514442, 33961781]; CCT3 (BioGRID) [PMID 33961781]; CCT4 (BioGRID) [PMID 33961781]; CCT5 (BioGRID) [PMID 33961781]; CCT6A (BioGRID) [PMID 33961781]; CCT6B (BioGRID) [PMID 26186194]; CCT7 (BioGRID) [PMID 33961781]; CD63 (BioGRID) [PMID 21674799]; CD9 (BioGRID) [PMID 21674799]; CEP135 (IntAct/BioGRID) [PMID 26638075]; CHMP1A (BioGRID) [PMID 21674799]; CHMP1B (BioGRID) [PMID 21674799]; CHMP2B (BioGRID) [PMID 21674799]; CHMP3 (BioGRID) [PMID 21674799]; CHMP4B (BioGRID) [PMID 21674799]; CHMP5 (BioGRID) [PMID 21674799]; CTSD (BioGRID) [PMID 21674799]; DMXL1 (IntAct/BioGRID) [PMID 26186194, 28514442, 33961781]; DNAJB6 (IntAct) [PMID 32814053]; DNAJC13 (BioGRID) [PMID 21674799]; DNAJC5 (BioGRID) [PMID 21674799]; DNALI1 (IntAct) [PMID 32814053]; ERGIC1 (BioGRID) [PMID 22939629]; FLOT1 (BioGRID) [PMID 21674799]; FLOT2 (BioGRID) [PMID 21674799].
ATP6V1B1 interacts with FTH1 (BioGRID) [PMID 21674799]; GBA1 (BioGRID) [PMID 21674799]; GGH (BioGRID) [PMID 21674799]; GNB1 (BioGRID) [PMID 21674799]; HNRNPDL (BioGRID) [PMID 22939629]; HNRNPU (BioGRID) [PMID 22939629]; HSPB1 (IntAct) [PMID 32814053]; INTS2 (BioGRID) [PMID 22939629]; IST1 (BioGRID) [PMID 21674799]; JUN (IntAct) [PMID 25609649]; KDM1A (IntAct/BioGRID) [PMID 23455924]; KIF1B (IntAct) [PMID 32814053]; KLF11 (IntAct) [PMID 32814053]; LAMP1 (BioGRID) [PMID 21674799]; LAMP2 (BioGRID) [PMID 21674799]; LAMTOR1 (BioGRID) [PMID 21674799, 22939629]; LIMA1 (BioGRID) [PMID 22939629]; MITD1 (BioGRID) [PMID 21674799]; MRPL50 (BioGRID) [PMID 22939629]; MTARC1 (BioGRID) [PMID 22939629]; MYH1 (BioGRID) [PMID 33961781]; MYH10 (IntAct/BioGRID) [PMID 30021884]; MYO1B (BioGRID) [PMID 21674799]; MYO1D (BioGRID) [PMID 21674799]; MYO3B (BioGRID) [PMID 21674799].
ATP6V1B1 interacts with MYOF (BioGRID) [PMID 21674799]; NCOA7 (IntAct/BioGRID) [PMID 26186194, 28514442, 33961781]; NCSTN (BioGRID) [PMID 21674799]; NHERF1 (HPRD) [PMID 10748165]; PIGS (BioGRID) [PMID 22939629]; PKP4 (BioGRID) [PMID 21674799]; PLBD1 (BioGRID) [PMID 21674799]; POTEF (BioGRID) [PMID 33961781]; RAB22A (BioGRID) [PMID 21674799]; RAB35 (BioGRID) [PMID 21674799, 34079125]; RALB (BioGRID) [PMID 21674799]; RNF11 (IntAct) [PMID 32814053]; RRAS (BioGRID) [PMID 21674799]; S100A11 (BioGRID) [PMID 21674799]; SCARB2 (BioGRID) [PMID 21674799]; SERPINA3 (BioGRID) [PMID 21674799]; SLC25A3 (BioGRID) [PMID 22939629]; SLC30A1 (BioGRID) [PMID 22939629]; SLC30A5 (BioGRID) [PMID 22939629]; SLC35F6 (BioGRID) [PMID 21674799]; SOD1 (IntAct/BioGRID) [PMID 29128334]; SOX2 (BioGRID) [PMID 34732716]; STOM (BioGRID) [PMID 21674799]; STX12 (BioGRID) [PMID 21674799]; STX1A (BioGRID) [PMID 12651853].
ATP6V1B1 interacts with STX8 (BioGRID) [PMID 21674799]; SUV39H1 (IntAct/BioGRID) [PMID 23455924]; SVIP (IntAct/BioGRID) [PMID 26186194, 28514442]; TACSTD2 (BioGRID) [PMID 21674799]; TARDBP (IntAct) [PMID 32814053]; TBC1D24 (BioGRID) [PMID 33961781]; TCIRG1 (BioGRID) [PMID 22939629]; TCP1 (BioGRID) [PMID 33961781]; TFRC (BioGRID) [PMID 21674799]; TM9SF1 (BioGRID) [PMID 21674799]; TMEM192 (BioGRID) [PMID 21674799]; TMOD3 (BioGRID) [PMID 21674799]; TRMT1 (BioGRID) [PMID 22939629]; TTR (IntAct) [PMID 32814053]; UBE2B (BioGRID) [PMID 22939629]; VAMP7 (BioGRID) [PMID 21674799]; VAMP8 (BioGRID) [PMID 21674799]; VPS33B (BioGRID) [PMID 22939629]; VTI1B (BioGRID) [PMID 21674799]; WDR7 (IntAct/BioGRID) [PMID 26186194, 28514442, 33961781]; WFS1 (IntAct) [PMID 32814053]; ZBED1 (BioGRID) [PMID 22939629].